KITLG (Homo sapiens): relations recorded in curated interaction databases

KITLG interacts with ACOT6 (BioGRID) [PMID 33961781]; AQP3 (BioGRID) [PMID 33961781]; ATP13A1 (BioGRID) [PMID 33961781]; ATP8B2 (IntAct/BioGRID) [PMID 26186194, 28514442, 33961781]; CAMK1 (BioGRID) [PMID 33961781]; CLEC11A (HPRD) [PMID 11920266]; CMA1 (HPRD) [PMID 10224464]; CSF2 (HPRD) [PMID 12421569]; EPOR (HPRD) [PMID 11124255]; FLT3LG (IntAct/BioGRID/HPRD) [PMID 9590652, 25241761]; KIT (IntAct/BioGRID/HPRD) [PMID 1375232, 1379243, 7680037, 17662946]; KLHDC10 (IntAct/BioGRID) [PMID 26186194, 28514442, 33961781]; MAX (BIND) [PMID 12808131]; NTNG1 (BioGRID) [PMID 33961781]; PDIA3 (IntAct/BioGRID) [PMID 30021884]; PIGU (BioGRID) [PMID 26186194]; PIK3CD (HPRD) [PMID 9113989]; RPL35A (BioGRID) [PMID 33961781]; SIDT2 (BioGRID) [PMID 33961781]; SLC22A18 (IntAct/BioGRID) [PMID 28514442]; UBE2V1 (HPRD) [PMID 12481031].